Organism: Mus musculus
Source: TransmiR v3, ChIP-seq

Level 1: binding at a predicted promoter (9):
mmu-mir-101c mmu-mir-12194 mmu-mir-26a-2 mmu-mir-3092 mmu-mir-5112 mmu-mir-546 mmu-mir-5623 mmu-mir-6917 mmu-mir-6951

Level 2: binding at a promoter supported by high-throughput data (5):
- mmu-mir-375
- mmu-mir-6968
- mmu-mir-7016
- mmu-mir-8107
- mmu-mir-877

Transcription factor: Atoh1 (atonal bHLH transcription factor 1)
